Organism: Nakaseomyces glabratus CBS 138
Source: Gene Ontology annotations
Aspect: molecular function
Evidence codes: IEA electronic annotation

Genes annotated directly (1):
- CAGL0F00979g: enables, IEA

GO term: 5-formyluracil DNA N-glycosylase activity
Catalysis of the removal of 5-formyluracil bases by cleaving the N-C1' glycosidic bond between the oxidized pyrimidine and the deoxyribose sugar.
Identifier: GO:0034042
Synonyms: 5-foU DNA N-glycosylase activity
Parent terms: is a oxidized pyrimidine nucleobase lesion DNA N-glycosylase activity
